# WAY-616547

Organism: Homo sapiens
Source: Probes & Drugs

Targets (5):
- ALDH1A1 (aldehyde dehydrogenase 1 family member A1): biochemical pActivity 4.4
- RORC (RAR related orphan receptor C): biochemical pActivity 5.0
- AMPC: biochemical pActivity 5.75
- LMNA (lamin A/C): biochemical pActivity 4.5
- SMN1 (survival of motor neuron 1, telomeric): biochemical pActivity 5.25
